GO term: sphingolipid floppase activity
Species: Macaca mulatta
Database: Gene Ontology annotations
Description: Catalysis of the movement of a sphingolipid from the cytosolic to the exoplasmic leaflet of a membrane, using energy from the hydrolysis of ATP.
Identifier: GO:0046623
Synonyms: sphingolipid flippase activity; sphingolipid floppase activity (cytosolic to exoplasmic leaflet)
Parent terms: is a sphingolipid intramembrane carrier activity; is a floppase activity
Child terms with annotated genes: ceramide floppase activity (1)
Aspect: molecular function
Evidence codes: IEA electronic annotation

Genes annotated directly (1):
- ABCA1 (ATP binding cassette subfamily A member 1): enables, IEA

Further genes annotated to more specific terms (1):
- ABCA2 (ATP binding cassette subfamily A member 2)
